microRNA set: Pim3
Species: Mus musculus
Database: miEAA, miRTarBase mature

microRNAs (2):
mmu-miR-17-5p, mmu-miR-324-3p
